Organism: Homo sapiens
Source: Rat Genome Database disease ontology annotations
Evidence codes: IAGP association of genotype and phenotype

Genes annotated directly (2):
- CHRNB3 (cholinergic receptor nicotinic beta 3 subunit): susceptibility, IAGP PMID:21606657
- DRD4 (dopamine receptor D4): IAGP PMID:15517431; IAGP PMID:15900228

Disease: Novelty Seeking Personality Trait
Identifier: DOID:9003410
Parent terms: is a personality disorder
